Phenotype: cranial nerve IX
Species: Danio rerio
Database: ZFIN single-gene phenotypes, by affected structure or process
Description: Cranial nerve that innervates gill muscles.  Sometimes called a branchiomeric nerve because it innervates derivatives of the branchial arches.  The root is typically found at rhombomere 6.  This nerve contains sensory axons that carry both somatic and visceral sensory information as well as motor axons from branchiomotor neurons.
Identifier: ZFA:0000668
Synonyms: CN-IX; glossopharyngeal nerve; nervus glossopharyngeus
Parent terms: is a cranial nerve; part of gustatory system
Aspect: zebrafish anatomy

Genes whose perturbation gives this phenotype (4):
- wnt1 (wingless-type MMTV integration site family, member 1): (hypoplastic) WT + MO1-wnt1 ZDB-PUB-050125-4
- agrn (agrin): (axon decreased length) WT + MO1-agrn ZDB-PUB-061205-2
- adam19b (ADAM metallopeptidase domain 19b): (misrouted) sl1Tg + CRISPR1-adam19b ZDB-PUB-190322-6; (axon arborization decreased occurrence) sl1Tg + CRISPR1-adam19b ZDB-PUB-190322-6; (axon arborization decreased occurrence) sl1Tg + MO1-adam19b ZDB-PUB-190322-6; 4 more
- gli1 (GLI family zinc finger 1): (absent) gli1<te370a/te370a> ZDB-PUB-990525-4
